Organism: Rattus norvegicus
Source: Rat Genome Database disease ontology annotations
Evidence codes: IMP mutant phenotype; ISO sequence orthology

Genes annotated directly (45):
- Il6 (interleukin 6): ISO PMID:10374863
- Vav1 (vav guanine nucleotide exchange factor 1): ISO from CTD PMID:26437031
- Bmp6 (bone morphogenetic protein 6): ISO from CTD PMID:18688853
- Csnk2b (casein kinase 2 beta): ISO from CTD PMID:26437031
- Ccr7 (C-C motif chemokine receptor 7): ISO from CTD PMID:26437031
- Cd274 (CD274 molecule): disease progression, ISO PMID:27418641
- Ctla4 (cytotoxic T-lymphocyte-associated protein 4): ISO from CTD PMID:26437031
- Foxp3 (forkhead box P3): ISO from CTD PMID:23962110 | disease progression, ISO PMID:23797717
- Cd68 (Cd68 molecule): disease progression, ISO PMID:23557330
- Card11 (caspase recruitment domain family, member 11): ISO from CTD PMID:26437031
- Ccr4 (C-C motif chemokine receptor 4): ISO from CTD PMID:26437031
- Ifna1 (interferon, alpha 1): ISO from CTD PMID:20370541
- Terf2 (telomeric repeat binding factor 2): ISO from CTD PMID:17643074
- Fyn (FYN proto-oncogene, Src family tyrosine kinase): ISO from CTD PMID:26437031
- Tal2 (TAL bHLH transcription factor 2): ISO PMID:1763056
- Gata3 (GATA binding protein 3): ISO from CTD PMID:26437031
- Icos (inducible T-cell co-stimulator): ISO from CTD PMID:26437031
- Notch1 (notch receptor 1): ISO PMID:16707600
- Tlx1: ISO PMID:1683261; ISO from CTD PMID:1717256
- Il5 (interleukin 5): disease progression, ISO PMID:16425276
- Il10 (interleukin 10): ISO from CTD PMID:23962110; ISO PMID:8704212
- Cd163 (CD163 molecule): disease progression, ISO PMID:23557330
- Stat3 (signal transducer and activator of transcription 3): ISO from CTD PMID:24090995
- Tnfsf8 (TNF superfamily member 8): ISO from CTD PMID:9058727
- Ikzf2 (IKAROS family zinc finger 2): ISO from CTD PMID:26437031
- Fas (Fas cell surface death receptor): ISO PMID:7513372 | susceptibility, ISO PMID:17962369
- Tp53 (tumor protein p53): ISO from GAD PMID:15118671
- Plcg1 (phospholipase C, gamma 1): ISO from CTD PMID:26437031
- Jak3 (Janus kinase 3): ISO PMID:21821710
- Myb (MYB proto-oncogene, transcription factor): disease progression, ISO PMID:27307595
- Cd28 (Cd28 molecule): ISO from CTD PMID:26437031
- Hnrnpa2b1 (heterogeneous nuclear ribonucleoprotein A2/B1): ISO from CTD PMID:26437031
- Cd80 (Cd80 molecule): IMP PMID:10590132
- Irf4 (interferon regulatory factor 4): ISO from CTD PMID:26437031
- Csnk2a1 (casein kinase 2 alpha 1): ISO from CTD PMID:26437031
- Nras (NRAS proto-oncogene, GTPase): disease progression, ISO PMID:21586752
- Cd86 (CD86 molecule): IMP PMID:10590132
- Prkcb (protein kinase C, beta): ISO from CTD PMID:26437031
- Tp73 (tumor protein p73): ISO from CTD PMID:26437031
- Birc5 (baculoviral IAP repeat-containing 5): ISO from CTD PMID:16497974
- Il2 (interleukin 2): ISO from CTD PMID:23962110
- Il4 (interleukin 4): ISO from CTD PMID:23962110
- Gpr183 (G protein-coupled receptor 183): ISO from CTD PMID:26437031
- Ifng (interferon gamma): ISO from CTD PMID:23962110 | treatment, ISO PMID:8800741
- Csnk1a1 (casein kinase 1, alpha 1): ISO from CTD PMID:26437031

Disease: adult T-cell leukemia/lymphoma
A T-cell acute leukemia that results in abnormal increase of lymphocytes, derives from T-cells, has material basis in human T-cell leukemia virus type 1 (Deltaretrovirus priTlym1), which is transmitted by sexual contact, transmitted by contaminated needles used by intravenous-drug users, and transmitted by breast feeding. The infection results in formation of skin lesions.
Identifier: DOID:0050523
Synonyms: acute T-cell leukemia lymphoma, HTLV I associated; adult T-cell leukemia; Adult T-cell leukemia/lymphoma (HTLV-1 positive); adult T-cell leukemia-lymphomas; adult T-cell leukemias; ATLL
Parent terms: is a T-cell acute lymphoblastic leukemia; is a viral infectious disease
